Gene list: KEGG_ENDOMETRIAL_CANCER
Species: Homo sapiens
Database: MSigDB 2026.2.Hs, KEGG legacy pathways
Description: Endometrial cancer. Two types of endometrial carcinoma are distinguished with respect to biology and clinical course. Type-I carcinoma is related to hyperestrogenism by association with endometrial hyperplasia, frequent expression of estrogen and progesterone receptors and younger age, whereas type-II carcinoma is unrelated to estrogen, associated with atrophic endometrium, frequent lack of estrogen and progesterone receptors and older age. This classification has also been justified at the molecular level with Type 1 tumours being more commonly associated with abnormalities of DNA-mismatch repair genes, K-ras, PTEN and beta-catenin, and Type 2 tumours with abnormalities of p53 and HER2/neu.
Exact source: hsa05213

Members (52):
CCND1 ILK SOS1 TCF7L2 CTNNB1 CTNNA1 CASP9 CDH1 PTEN AKT2 GSK3B APC FOXO3 PIK3R2 AKT3 KRAS APC2 PIK3CB TCF7L1 BAD PIK3CA EGFR RAF1 PIK3R5 PIK3CD
ERBB2 CTNNA3 CTNNA2 MYC PIK3CG NRAS MAPK3 GRB2 BRAF PIK3R3 LEF1 MAP2K1 ELK1 MLH1 ARAF AXIN2 EGF TCF7 PIK3R1 AXIN1 MAPK1 PDPK1 SOS2 AKT1 TP53
HRAS MAP2K2
